Transcription factor: MTERF3 (mitochondrial transcription termination factor 3)
Species: Homo sapiens
Database: ChEA3 tissue library, adipose
Content: genes co-expressed with the factor in samples of this tissue

Co-expressed genes (300):
PSMA1, GON7, MTRES1, MRPL1, FASTKD3, NDUFAF4, PSMA4, CACYBP, TMCO1, MTX2, SDHAF3, COQ3, PUS3, GLO1, YIPF1, ATP5F1C, RPF1, CHCHD4, AK6, ALG5, VDAC3, MRPS35, MRPL50, MRPL15, SF3B6,
MRPL16, PPP1R8, MCTS1, NUDT15, KGD4, MRPL18, THOC7, FUNDC1, BCAS2, TIMM17A, TMEM126A, SDHD, IFTAP, PDCD2, YAE1, GLRX3, POLR2G, SNRNP27, C2orf76, ZNF582, NIF3L1, MICU2, KARS1, C8orf76, MRPL13,
ATP6V0E1, TRAPPC3, PHF5A, ANAPC13, FH, NUDT5, NDUFB3, TRIAP1, PRDX3, TMEM242, TOMM22, ACTR10, POP4, EID2, COPS3, MRPL45, RDH14, TMEM230, ZBED8L, MORN2, THAP1, TIMM23, OXSM, PAIP1, KRT10-AS1,
HIKESHI, SS18L2, GHITM, STRAP, PSMC2, TAF9, COPS4, DAP3, TIMM21, PSMD10, ILF2, MAIP1, POMP, NAA20, HENMT1, GTF2A2, CETN2, PFDN4, ZNF271P, LTAP1, ARV1, TBCA, UQCC6, PAK1IP1, DCPH1,
CCT8, RIDA, PSMB1, SRP19, APOO, MOCS2, FARSB, SNRPD3, COPZ1, SMIM20, TRAPPC2B, MAD2L1BP, MRPL47, MRPL11, NDUFAF2, ECI2, ATP6V1D, PSMA6, SARNP, NDUFS5, EIF3I, RTRAF, MRPL40, ABITRAM, TSFM,
UBA3, RAE1, SHLD3, TIMMDC1, POLR2C, ARMC1, TFB2M, ATP5PO, IMMT, ATP5PB, BNIP1, PLRG1, PSMB5, PPA2, C18ORF21, RAB5IF, SEPHS1, ABHD10, COMMD3, FAM32A, BCCIP, PSMA3, RP11-111K18.1, MRPL27, PPIL1,
NAT1, MRPS18B, UQCRC2, CAAP1, EEF1E1, NDUFB5, TMEM60, ATP6V1E1, FASTKD1, ORC5, GNPAT, PPIH, RBM18, RBIS, PCGF6, APTX, TTC1, COXFA4, DAD1, CCDC51, JAGN1, MRPL9, SDHB, DNAJC25-GNG10, RMND1,
NDUFA12, ISCA1, MRPL33, NFU1, GPN3, PCMT1, DCTN6, TOMM5, CLP1, ERH, SFXN4, GNG10, PPP2R3C, TMEM69, TSEN15, UQCRFS1, PSMB4, MMADHC, PSMA5, ENOPH1, SSBP1, TIPRL, HIGD1A, CHCHD1, NKIRAS1,
ACTR6, PDCD5, RTCB, ALKBH1, ZNF691, CHCHD3, SELENOT, RTN4IP1, PMPCB, NDUFS4, RAB4A, SCOC, NDUFA6, RWDD4, LSM2, MFF, COIL, UBE2E1, ETFRF1, GTF2F2, PEX7, RHEB, UQCRB, ATP5F1E, LMAN2L,
METTL23, PPP1R7, IER3IP1, NEDD8, C1D, ABRAXAS2, LRR1, ATP5MF, LSM1, TXNDC17, SLBP, LYSET, CISD1, FAM174A, TRMT10C, GSTA4, POLR2K, MED7, TXNL1, DMAC1, ZCCHC10, UQCRH, TXNDC9, ELP6, SNRPB2,
ELP5, HPF1, PSMG2, LDAH, PDZD11, TEFM, MPC1, SNRPC, MRPL44, SNRPE, CHAC2, NSL1, COX7A2L, MCEE, COMMD10, PEX12, TCP1, PMS2P1, CHMP5, TMX2, ARMCX6, GGCT, SUMO1, HINT1, RBX1,
ZNF416, SDHAF4, PRKRA, WDCP, MRPL14, PPIA, PSMB6, PFDN1, MRPL24, RAB9A, XRCC4, GRSF1, FAM162A, SNRNP25, FUNDC2, ATP5MC1, LAMTOR1, TOMM6, HAX1, PFDN6, TMEM126B, ATP6V1G1, EIF2S1, VDAC2, MRPS18C
